# U2-type prespliceosome (GO:0071004)

Organism: Drosophila melanogaster
Source: FlyEnrichr library GO Cellular Component 2018
Set type: genes annotated to a Gene Ontology cellular component

Genes (14):
CG3198, CG5986, CG7564, LS2, LSm7, Prp39, Prp40, Sf3a1, Sf3a2, Sf3b1, SmB, snRNP-U1-70K, SNRPG, U2af50
